# positive regulation of epithelial to mesenchymal transition involved in endocardial cushion formation

Organism: Bos taurus
Source: Gene Ontology annotations
Aspect: biological process
Evidence codes: IEA electronic annotation

Any process that activates or increases the frequency, rate or extent of epithelial to mesenchymal transition involved in endocardial cushion formation.

Genes annotated directly (1):
- ENG (endoglin): involved in, IEA

Identifier: GO:1905007
Synonyms: up regulation of epithelial to mesenchymal transition involved in endocardial cushion formation; up-regulation of epithelial to mesenchymal transition involved in endocardial cushion formation; upregulation of epithelial to mesenchymal transition involved in endocardial cushion formation
Parent terms: is a positive regulation of cardiac epithelial to mesenchymal transition; is a regulation of epithelial to mesenchymal transition involved in endocardial cushion formation
Regulates: positively regulates epithelial to mesenchymal transition involved in endocardial cushion formation
